negative regulation of hydrogen peroxide-induced neuron intrinsic apoptotic signaling pathway
Mus musculus, Gene Ontology annotations

Any process that stops, prevents or reduces the frequency, rate or extent of a hydrogen peroxide-induced neuron intrinsic apoptotic signaling pathway.

Identifier: GO:1903384
Synonyms: down regulation of H2O2-induced neuron intrinsic apoptotic signaling pathway; down regulation of neuron intrinsic apoptotic signaling pathway in response to H2O2; down regulation of neuron intrinsic apoptotic signaling pathway in response to hydrogen peroxide; down-regulation of H2O2-induced neuron intrinsic apoptotic signaling pathway; down-regulation of neuron intrinsic apoptotic signaling pathway in response to H2O2; down-regulation of neuron intrinsic apoptotic signaling pathway in response to hydrogen peroxide
Parent terms: is a negative regulation of oxidative stress-induced neuron intrinsic apoptotic signaling pathway; is a regulation of hydrogen peroxide-induced neuron intrinsic apoptotic signaling pathway; is a negative regulation of intrinsic apoptotic signaling pathway in response to hydrogen peroxide
Regulates: negatively regulates neuron intrinsic apoptotic signaling pathway in response to hydrogen peroxide
Aspect: biological process
Evidence codes: IEA electronic annotation; IMP mutant phenotype; ISO sequence orthology

Genes annotated directly (3):
- Akt1 (Akt serine/threonine kinase 1): involved in, IEA; ISO
- Park7 (Parkinson disease (autosomal recessive, early onset) 7): involved in, IMP PMID:14652021; IEA; ISO
- Pink1 (PTEN induced putative kinase 1): involved in, IEA; ISO
